PMC3837323 F1
Homo sapiens, Enrichr library PFOCR Pathways 2023

Study: PMC3837323
Set type: genes read from a pathway figure of a published paper
Resource: https://pfocr.wikipathways.org/

Genes (13):
ATG13, BAD, DEPTOR, MDM2, MLST8, MTOR, RAG1, RAG2, RHEB, RICTOR, SKP2, TSC1, TSC2
